Organism: Arabidopsis thaliana
Source: Gene Ontology annotations
Aspect: molecular function
Evidence codes: IBA biological aspect of ancestor; IDA direct assay

Genes annotated directly (2):
- AT2G32040 (Major facilitator superfamily protein): enables, IDA PMID:16162503; IBA
- AT5G27830 (folate receptor family protein): enables, IDA PMID:29231735; IBA

Genes annotated directly: enables, IBA (8):
AT2G33280 AT5G10820 AT1G04570 AT5G25040 AT5G54860 AT1G79710 AT5G25050 AT1G64890

GO term: folic acid transmembrane transporter activity
Enables the transfer of folic acid (pteroylglutamic acid) from one side of a membrane to the other. Folic acid is widely distributed as a member of the vitamin B complex and is essential for the synthesis of purine and pyrimidines.
Identifier: GO:0008517
Synonyms: folate transmembrane transporter activity; folate transporter activity; vitamin B9 transporter activity; vitamin M transporter activity
Parent terms: is a dicarboxylic acid transmembrane transporter activity; is a modified amino acid transmembrane transporter activity; is a vitamin transmembrane transporter activity
